Organism: Mus musculus
Source: MSigDB 2026.2.Mm, GO biological process

Members (293):
Gm24046, Gm23303, Gemin2, Gm22945, Rsrp1, Gm24291, Gm24833, Gm22350, Gm23322, Gm24032, Gm23345, Gm23031, Gm24004, Ptbp2, Sfswap, Gm25682, Gm25489, Gm26505, Gm25513, Gm22970, Gm26244, Khdc4, Gm25097, Gm26121, Gm24547,
Gm24623, Ythdc1, Gm23230, Rnu11, Gm25004, Rbm5, Gm22031, Gm25514, Gm23249, Gm24041, Gm22073, Gm24038, Gm24929, Gm22984, Gm23050, Gm23294, Gm23680, Gm24526, Gm23206, Gm25421, Gm25411, Zrsr2, Gm25515, Psip1, Gm25130,
Gm22847, Gm25560, Luc7l3, Gm23879, Gm23467, Gm25124, Gm24145, Sf3b1, Gm23661, Gm25728, Gm23887, Gm25572, Gm24691, Gm22082, Sf3a1, Gm22248, Sf3a3, Gm26361, Gm25581, Gm22979, Gm23458, Gm23741, Gm25627, Gm23907, Gm26316,
Gm23330, Gm22866, Gm22177, Gm25259, Gm24840, Crnkl1, Gm24940, Gm24924, Gm23100, Nol3, Gm22658, Gm24030, Srsf1, Gm23510, Gm23240, Gm24890, Gm22738, Srsf10, Gm23494, Gm23000, Gm25280, Gm26256, Srsf12, Celf6, Gm26312,
Gm24036, Gm22534, Mbnl1, Gm25115, Luc7l2, Gm25475, Gm22361, Slu7, Gm25201, Gm22155, Gm23788, Rbmx, Gm24525, Gm23376, Gm24200, Gm23441, Gm24136, Gm25005, Gm24056, Gm26249, Usp39, Gm24251, Gm23054, Gm23040, Prpf39,
Gm23895, Gm26057, Gm23628, Gm25184, Gm24274, Gm26442, Gm25338, Gm22513, Gcfc2, Gm25813, Gm22472, Gm23497, Gm24037, Gm23336, Gm22741, Gm26105, Gm23738, Ddx46, U2af2, Gm23238, Gm22451, Gm22507, Gm26108, Gm25704, Gm25202,
Rnu12, Gm23109, Gm22145, Gm22456, Celf5, Celf4, Gm24763, Gm26007, Gm23502, Cwf19l2, Gm22220, Gm23447, Gm25308, Gm22868, Gm23101, Gm26146, Gm25481, Gm22809, Gm25007, Gm24922, Gm22054, Gm23737, Gm24624, Scaf11, Gm23517,
Gm23260, Gm24409, Gm22126, Gm24622, Gm22978, Gm23464, Gm22317, Gm24524, Gm26264, Gm25650, Ddx39b, Celf3, Gm23727, Gm25703, Gm23735, Gm22283, Isy1, Srpk2, Srsf6, Gm25783, Gm23511, Gemin6, Gm25818, Gm24497, Gm24192,
Gm26357, Gm24831, Celf1, Gm23664, Gm23226, Gm22826, Gm23021, Gm25134, Gm23485, Gm25938, Gm26263, Gm23405, Gm25309, Ncbp1, Gm24764, Gm22958, Gm25140, Srpk1, Snrpc, Gm23692, Luc7l, Gm26150, Gm22043, Gm23099, Gm23518,
Gm24621, Puf60, Gm25360, Gm25796, Gm23980, Gm25541, Sf3a2, Gm23850, Gm25630, Gm24788, Gm24666, Gm25831, Gm25589, Gm22973, Gm25939, Ddx42, Gm26473, Gm23796, Gm24977, Gm25052, Gm24446, Gm24405, Prpf19, Gm25189, Gm26126,
Gm22105, Htatsf1, Gm22423, Srpk3, Gm25260, Gm25926, Gm22739, Gm26110, Gm26044, Gm23239, Gm23838, Gm23744, Gm24725, Gm25887, Gm23540, Setx, Gm26020, Gm25721, Gm25542, Gm25785, Gm23435, Gm26046, Gm24626, Gm24671, Gm25730,
Gm22042, Gm24152, Gm25699, Gm23686, Gm22810, Gm23845, Gm23022, Gm22656, Celf2, Gm23509, Gm23039, Gm25587, Gm23972, Gm23118, Gm23928, Gm23470, Gm22713, Gm25106

Gene list: GOBP_SPLICEOSOMAL_COMPLEX_ASSEMBLY
spliceosomal complex assembly
Exact source: GO:0000245
